Microcephaly
Homo sapiens, Harmonizome dataset ClinVar Gene-Phenotype Associations 2025

OMIM mapping confirmed by DO. [SN]. (Human Disease Ontology, DOID_10907)

Link: https://www.ncbi.nlm.nih.gov/medgen/1644158
Set type: phenotype
Association: gene-phenotype associations by crowd-sourced curation
Measurement: genetic association by literature curation

Genes (117):
- ABL1 (ABL proto-oncogene 1, non-receptor tyrosine kinase)
- ACE (angiotensin I converting enzyme)
- ACYP1 (acylphosphatase 1)
- ALG13 (ALG13 UDP-N-acetylglucosaminyltransferase subunit)
- ALS2 (alsin Rho guanine nucleotide exchange factor ALS2)
- ANKLE2 (ankyrin repeat and LEM domain containing 2)
- AP4M1 (adaptor related protein complex 4 subunit mu 1)
- ARF3 (ARF GTPase 3)
- ARFGEF2 (ARF guanine nucleotide exchange factor 2)
- ARHGEF9 (Cdc42 guanine nucleotide exchange factor 9)
- ARID1B (AT-rich interaction domain 1B)
- ARID2 (AT-rich interaction domain 2)
- ARTN (artemin)
- ASPM (assembly factor for spindle microtubules)
- ATAT1 (alpha tubulin acetyltransferase 1)
- ATM (ATM serine/threonine kinase)
- BCS1L (BCS1 ubiquinol-cytochrome c reductase complex chaperone)
- BLM (BLM RecQ like helicase)
- CARS1 (cysteinyl-tRNA synthetase 1)
- CDK5RAP2 (CDK5 regulatory subunit associated protein 2)
- CENPE (centromere protein E)
- CEP135 (centrosomal protein 135)
- CEP152 (centrosomal protein 152)
- CERT1 (ceramide transporter 1)
- CLCN4 (Cl-/H+ antiporter 4)
- COL4A1 (collagen type IV alpha 1 chain)
- COPB2 (coat protein complex I subunit beta 2)
- CPAP (centrosome assembly and centriole elongation protein)
- CPT2 (carnitine palmitoyltransferase 2)
- CSTB (cystatin B)
- CTU2 (cytosolic thiouridylase subunit 2)
- DHCR7 (7-dehydrocholesterol reductase)
- DHDDS (dehydrodolichyl diphosphate synthase subunit)
- DIAPH1 (diaphanous related formin 1)
- DONSON (DNA replication fork stabilization factor DONSON)
- DYNC1H1 (dynein cytoplasmic 1 heavy chain 1)
- DYRK1A (dual specificity tyrosine phosphorylation regulated kinase 1A)
- FANCI (FA complementation group I)
- FAT4 (FAT atypical cadherin 4)
- GLI2 (GLI family zinc finger 2)
- GNAO1 (G protein subunit alpha o1)
- GNB1 (G protein subunit beta 1)
- HPRT1 (hypoxanthine phosphoribosyltransferase 1)
- HSPG2 (heparan sulfate proteoglycan 2)
- IER3IP1 (immediate early response 3 interacting protein 1)
- IFT122 (intraflagellar transport 122)
- IFT74 (intraflagellar transport 74)
- KCNA4 (potassium voltage-gated channel subfamily A member 4)
- KIF11 (kinesin family member 11)
- KIF14 (kinesin family member 14)
- KMT2C (lysine methyltransferase 2C)
- KMT2D (lysine methyltransferase 2D)
- KNL1 (kinetochore scaffold 1)
- LARS1 (leucyl-tRNA synthetase 1)
- LGALS12 (galectin 12)
- LMNB1 (lamin B1)
- LMNB2 (lamin B2)
- MAP4K2 (mitogen-activated protein kinase kinase kinase kinase 2)
- MCM4 (minichromosome maintenance complex component 4)
- MCPH1 (microcephalin 1)
- MECP2 (methyl-CpG binding protein 2)
- MFSD2A (MFSD2 lysolipid transporter A, lysophospholipid)
- MIPEP (mitochondrial intermediate peptidase)
- NCAPD2 (non-SMC condensin I complex subunit D2)
- NCAPD3 (non-SMC condensin II complex subunit D3)
- NCAPH (non-SMC condensin I complex subunit H)
- NPC2 (NPC intracellular cholesterol transporter 2)
- PHC1 (polyhomeotic homolog 1)
- PIEZO1 (piezo type mechanosensitive ion channel component 1 (Er blood group))
- PLA2G6 (phospholipase A2 group VI)
- PNKP (polynucleotide kinase 3'-phosphatase)
- PPP1R15B (protein phosphatase 1 regulatory subunit 15B)
- PQBP1 (polyglutamine binding protein 1)
- PRDM16 (PR/SET domain 16)
- PSAT1 (phosphoserine aminotransferase 1)
- PTPN11 (protein tyrosine phosphatase non-receptor type 11)
- PYCR1 (pyrroline-5-carboxylate reductase 1)
- QARS1 (glutaminyl-tRNA synthetase 1)
- RAB3GAP2 (RAB3 GTPase activating non-catalytic protein subunit 2)
- RHOD (ras homolog family member D)
- RPGRIP1L (RPGRIP1 like)
- RREB1 (ras responsive element binding protein 1)
- RTEL1 (regulator of telomere elongation helicase 1)
- SASS6 (SAS-6 centriolar assembly protein)
- SBDS (SBDS ribosome maturation factor)
- SBF1 (SET binding factor 1)
- SCN1A (sodium voltage-gated channel alpha subunit 1)
- SETD5 (SET domain containing 5)
- SLC13A5 (solute carrier family 13 member 5)
- SLC26A4 (solute carrier family 26 member 4)
- SLC2A1 (solute carrier family 2 member 1)
- SLX4 (SLX4 structure-specific endonuclease subunit)
- SMARCA4 (SWI/SNF related BAF chromatin remodeling complex subunit ATPase 4)
- SMARCA5 (SNF2 related chromatin remodeling ATPase 5)
- SMC1A (structural maintenance of chromosomes 1A)
- SPTAN1 (spectrin alpha, non-erythrocytic 1)
- STIL (STIL centriolar assembly protein)
- SVBP (small vasohibin binding protein)
- TAF8 (TATA-box binding protein associated factor 8)
- TALDO1 (transaldolase 1)
- TBCE (tubulin folding cofactor E)
- TCF7L2 (transcription factor 7 like 2)
- TCTN2 (tectonic family member 2)
- TERT (telomerase reverse transcriptase)
- TOP3A (DNA topoisomerase III alpha)
- TRAPPC14 (trafficking protein particle complex subunit 14)
- TRMT10A (tRNA methyltransferase 10A)
- TSEN54 (tRNA splicing endonuclease subunit 54)
- TTI2 (TELO2 interacting protein 2)
- TUBB4A (tubulin beta 4A class IVa)
- TUBGCP6 (tubulin gamma complex component 6)
- VPS53 (VPS53 subunit of GARP complex)
- WDFY3 (WD repeat and FYVE domain containing 3)
- WDR11 (WD repeat domain 11)
- WDR4 (WDR4 tRNA N7-guanosine methyltransferase non-catalytic subunit)
- WDR62 (WD repeat domain 62)
- ZNF292 (zinc finger protein 292)
